Organism: Homo sapiens
Source: Enrichr library BioPlex 2017
Set type: proteins that physically interact with the named protein or belong to its complex
Resource: http://bioplex.hms.harvard.edu/

Genes (22):
NAGLU, NUDT9, UBB, MAN2B1, PPT2, CUL1, ERO1B, CLN5, JMJD8, HSPA13, TOR1B, POFUT1, PRCP, GRN, SGSH, H6PD, FAM168A, MAN2B2, AGA, POGLUT1, ENTPD5, FSTL1

Set: FBXO6
